SPDEF
Homo sapiens, Enrichr library Enrichr Submissions TF-Gene Coocurrence

Set type: genes that most often occur with a transcription factor in gene lists submitted by users
Resource: http://amp.pharm.mssm.edu/Enrichr

Genes (299):
SAT1, EPRS1, CLDN3, RAB27B, LFNG, ADGRG1, ST6GALNAC2, MLF2, PLK1, TOX3, FXYD3, KRT8, TM4SF1, DUSP1, EFNA1, ICAM1, IER3, KLF4, ETS1, MTHFD2, ATP2A3, H2BC12, ATP1B1, ST3GAL1, NDRG1,
KRT7, ISG20, AHNAK, NFIB, BCL6, MYC, NPDC1, CDK1, SLC7A5, GADD45B, ERBB3, CLDN7, FBP1, TRIB3, TFF3, PRSS23, APP, NEURL1, PMEPA1, UBE2C, BCL3, DEGS2, TMEM45B, ZFP36, TMC4,
TSPAN8, TOP2A, SGK1, MYBL2, BACE2, NUPR1, TOB1, STAT1, GATA3, RAP1GAP, IGFBP5, GLI2, MYL9, GREB1, CYB561, CEBPA, CD24, DDIT4, MLPH, ALDH1A3, CD9, SOAT2, TMEM97, S100A14, TBX3,
SEMA3B, SOX2, ELAPOR1, GATA2, FOSL1, TFAP2C, AZGP1, C9orf152, SLC45A3, EDN1, ABCC3, CDC20, IGFBP3, THBS1, PHLDA1, SOX9, TFF1, CEACAM6, SGK3, CTDSP2, TSPAN1, MYB, CAMK2N1, HMOX1, MUC1,
CDH1, DDR2, FOS, GDF15, ZMIZ1, RAB25, SATB1, PTPRF, NHERF1, GPRC5A, KRT19, JUNB, HES1, EPCAM, BCAS1, VSIG2, ETV1, DSP, CXCL10, GADD45G, CEBPD, CELSR1, KCNK1, TMC5, KLF5,
GRN, TIAM1, PXDN, BHLHE40, CDH3, PRKCH, H2BC21, ITGB4, XBP1, TMPRSS2, FANCA, INSIG1, BMP4, NCOA3, MUC5B, APOE, HOMER2, CANT1, SOCS2, CXCR4, BAMBI, BCL2, TRIM2, AGR2, SLC27A2,
TSPAN13, ATP2C2, PRG2, KRT18, E2F2, HSPB1, PRNP, NUSAP1, PCDHB16, SPP1, TPM1, CCND1, ZG16B, CCNA2, TINAGL1, CCNB2, LRRC26, FOXA1, CXCL2, LOXL1, SCNN1A, GLRX, LRIG1, GHR, HOOK2,
SMAD3, RHOB, CAPN9, LCN2, TRIB1, CORO2A, SIDT1, SFN, NUCB2, COL1A1, FASN, HTRA1, TGFB3, EGR3, NEDD4L, ELF3, TMPRSS4, CHAC1, SYTL2, HMGA2, INHBB, HID1, TTC39A, BIRC5, SLC1A4,
ATF3, MAPK13, PRR15L, FOXC1, RAB31, PTPRN2, ERBB2, HOOK1, NKX31, FCGBP, PITX1, CSRP1, RASEF, CTSD, ESR1, PMAIP1, RAI14, STC2, GRB7, KCNMA1, PTP4A3, MELTF, VIPR1, KIF20A, CDKN1A,
CA12, KCNN4, HIF1A, MAP7, WFDC2, GADD45A, CREB3L4, POLR1G, VAV3, HMGCS2, TGFBR2, CITED2, MVP, RRM2, CREB3L1, CYP21A2, DUSP6, S100A4, CD44, CPA4, AGR3, PRKCD, TGM2, RBM47, EPAS1,
FHL2, STARD10, DUSP4, TFAP2A, SRC, CLDN4, PLS1, JUN, EGR1, GPER1, DLC1, SELENBP1, TXNIP, GRHL2, TBX2, LAMC2, FKBP4, TIMP2, MEST, MB, CAT, MELK, CSTB, AURKB, SLC2A10,
CAPN13, EHF, ELOVL6, CENPE, TJP3, SERPINB8, ID1, SOX4, DDR1, TSC22D3, KDM5B, CHEK2, KIF14, RGS2, NRIP1, LGALS3, HSPA1A, PRSS8, SLC44A4, ID2, S100P, PPARG, CYP1B1, MYO5C
